FOXD4L1 (forkhead box D4 like 1)
Homo sapiens, ChEA3 tissue library, retina

Content: genes co-expressed with the factor in samples of this tissue

Co-expressed genes (300):
FOXD4 RP11-706C16.13 RP3-481F12.1 ACTL8 TSACC SNX18P25 AP000648.6 KNOP1P4 DEFB133 DUX4L1 DUX4L2 DUX4L3 DUX4L5 DUX4L6 RP11-269M20.2 RPS3AP17 ROBO2P1 RP4-668E10.2 TRIAP1P1 RP11-641C17.3 RP11-415H23.4 RP11-270L13.1 RP11-173E2.1 RP11-499P1.1 RHOQP1
IL2 RP11-310A13.2 RP11-32P22.1 PGAM1P10 ARAFP3 UROC1 CTD-2007F2.1 AC068135.1 NIPA2P1 SHISAL2B RP13-225O21.5 RP11-641C17.4 RP11-479I16.2 RP4-668E10.3 FOXD4L4 AC006499.4 RP4-735N21.1 CH17-270A2.2 TPMTP2 C9orf43 RP11-393M18.5 RP11-484M3.5 CNN2P10 RP11-708L7.9 ARL2BPP4
FKBP1AP3 RP11-602M11.4 RPL7L1P2 RP11-293G6__B.8 RP11-224O19.4 NUDT19P5 RP11-49G2.4 H1-6 H4C10P RP11-10A2.1 RP11-422P24.9 PFN1P3 OR2W6P RP11-165N19.2 DHFRP2 AC080002.1 RP11-71H17.1 NR5A1 SUMO2P14 RP11-819M15.1 RP11-746P2.6 AMN RP11-432I13.5 RPL7P39 MTATP6P30
SNX18P7 RP11-534P19.1 RP11-556G22.1 NPFF TGIF2P1 CTD-2108O9.4 MROH9 OR13Z3P GS1-124K5.8 DFFBP1 RP1-66H9.1 LRRC26 C3orf80 HMGB1P46 IFIT1P1 OSTCP1 RP11-119H12.4 RP11-390G14.1 RAP1BP2 RP11-577H5.1 FMO8P RP11-214O14.1 RP11-63K6.1 RP11-119H12.5 KLRG2
RP11-445P19.2 RBPMS2P1 RP11-288D15.1 CTD-2526L21.3 RP11-432I13.6 SNRPBP1 PPIHP1 SCOCP1 TRIM60P17 TRIM51CP RP11-1217F2.22 RP13-395E19.4 GPR151 NMD3P1 F12 KRT18P7 FMO10P PFN1P6 SUMO2P19 CRISP2 PRAMEF9 AC006499.1 CBLIF RP11-895M11.2 VENTXP3
CTD-2560C21.1 RP11-478C6.2 U91328.2 RP11-241F15.10 RP11-134G8.2 DPRXP1 ZMYND19P1 RP11-810D13.1 FDPSP1 MTCO3P15 CTD-2651C21.3 RCC2P6 SLC66A2P1 RP11-735A19.2 RP11-480G3.1 EIF4A1P11 RP11-9E13.4 DUTP6 CYCSP29 GTF3AP5 OCLM DUTP1 RP11-432M8.8 COQ10BP2 RP1-62D2.4
AL162151.3 MARK2P15 OR13A1 RP1-228P16.1 RP11-449H3.2 MTND1P36 RP11-365D9.1 RPL4P2 DDN AC124312.1 OR2B2 RP11-324E6.4 RP3-366N23.4 CTC-436P18.5 NDUFAF4P4 RP11-956A19.1 COX6B1P5 FTLP8 PRAMEF26 RPS7P7 CTD-2266L18.1 RP11-5A11.2 RP1-39G22.4 EDDM3CP RP11-351E7.2
CICP5 RP11-18B3.2 RPL5P8 AC090945.1 RP11-261B23.1 RP11-1H8.1 RP11-406H23.5 TUBA3D RP11-334A14.2 AC090625.1 SUN3 EIF1P1 REP15 RP11-293A21.2 DPRXP2 CCNL2P1 EGR4 OSTCP8 RPL23AP64 HMGB3P4 RP11-493G17.4 MTND5P40 RP4-581O6.1 OR13Z1P MS4A13
PSMA3P1 FSCN1P1 HNRNPCP1 AC243790.1 FRG1KP DNAJC19P6 RP11-423F24.3 RP11-261B23.2 ACTG1P20 TCF24 CTD-2285G11.1 RP11-39E3.4 RP11-345I18.4 HTR6 ZC3H11B HSPA8P3 RP11-342F17.1 CTC-422A18.2 LRRIQ3 SLC45A3 PRR23B NUPR2 CTD-2270N23.1 ASCL5 RP3-468K18.6
ADH5P3 HNRNPLP2 RP11-109N23.6 RP11-405P11.1 RP11-109L13.5 AC073415.2 RPL30P7 FAM86HP OR5H4P CTC-571O20.1 RP11-430C7.2 RP11-234N17.1 RP11-15D14.1 RP4-595K12.1 RP1-121G13.3 RP11-637O19.3 RP11-392O18.2 RPL35AP23 KARS1P1 RP11-340I6.4 GJC2 FAM43B NDUFB8P1 TBC1D4 CTD-2302E22.5
LDHAL6FP PPAT RP11-5A11.1 RP11-50D9.4 RP11-801G16.2 FMO11P MTATP6P15 FAM201B RP11-2H8.4 RP11-107P7.1 AC055733.1 AURKAP1 CENPS-CORT TRBV29OR9-2 GABRA5 RP11-746P2.3 RP11-436M15.1 RP11-295P9.2 RP11-529H22.1 ABCF2P2 RP11-296O14.2 PFN1P8 RP11-578F21.1 PLAC8L1 GAPDHP62
GS1-111G14.1 SMC6 HNRNPMP1 AC138517.5 MORF4L1P7 MTCO1P15 SPATA24 RP5-994D16.12 BRD7P4 NCR3LG1 TUBBP10 RPL7AP2 ZNF679 RP11-586E1.1 RP11-39E3.5 RP11-424E7.3 RP11-373A6.1 KCNH3 FAM53A RPL12P25 CCDC192 RNF103-CHMP3 AC242988.1 CALHM6 TTC36
